cardiac pacemaker cell development
Homo sapiens, Harmonizome dataset GO Biological Process Annotations 2023

The process whose specific outcome is the progression of a pacemaker cell over time, from its formation to the mature state. Pacemaker cells are specialized cardiomyocytes that are responsible for regulating the timing of heart contractions. (Gene Ontology, GO_0060926)

Link: http://amigo.geneontology.org/amigo/term/GO_0060926
Set type: biological process
Association: gene-biological process associations from curated gene annotations
Measurement: association by literature curation

Genes (7):
MAML1, SHOX2, ISL1, BMPR1A, TBX18, TBX5, TBX3
